Pathway: S Phase
Species: Rattus norvegicus
Database: Reactome, Enrichment Map gene sets
Identifier: R-RNO-69242.1
Note: members projected from human orthologs

Genes (134):
- Dna2 (DNA replication helicase/nuclease 2)
- Esco2 (establishment of sister chromatid cohesion N-acetyltransferase 2)
- Rfc5 (replication factor C subunit 5)
- Pold4 (DNA polymerase delta 4, accessory subunit)
- Ccna1 (cyclin A1)
- Cdc23 (cell division cycle 23)
- Psma7 (proteasome 20S subunit alpha 7)
- Gmnn (geminin, DNA replication inhibitor)
- Orc5 (origin recognition complex, subunit 5)
- Anapc10 (anaphase promoting complex subunit 10)
- Psmc2 (proteasome 26S subunit, ATPase 2)
- Gins1 (GINS complex subunit 1)
- Pold2 (DNA polymerase delta 2, accessory subunit)
- Psmb6l1 (proteasome 20S subunit beta 6 like 1)
- Psmd14 (proteasome 26S subunit, non-ATPase 14)
- Ube2c (ubiquitin-conjugating enzyme E2C)
- Pole (DNA polymerase epsilon, catalytic subunit)
- Psma1 (proteasome 20S subunit alpha 1)
- Psmd3 (proteasome 26S subunit, non-ATPase 3)
- Cdc16 (cell division cycle 16)
- Anapc16 (anaphase promoting complex subunit 16)
- Pola2 (DNA polymerase alpha 2, accessory subunit)
- Psma2 (proteasome 20S subunit alpha 2)
- Cdc27 (cell division cycle 27)
- Ube2s (ubiquitin-conjugating enzyme E2S)
- Rpa2 (replication protein A2)
- Psma4 (proteasome 20S subunit alpha 4)
- Mcm3 (minichromosome maintenance complex component 3)
- Ccnh (cyclin H)
- Psmb2 (proteasome 20S subunit beta 2)
- Ccne1 (cyclin E1)
- Pola1 (DNA polymerase alpha 1, catalytic subunit)
- Pds5a (PDS5 cohesin associated factor A)
- Ccnd1 (cyclin D1)
- Psmd13 (proteasome 26S subunit, non-ATPase 13)
- Fen1 (flap structure-specific endonuclease 1)
- Rpa3 (replication protein A3)
- Psmd11 (proteasome 26S subunit, non-ATPase 11)
- Adrm1 (ADRM1 26S proteasome ubiquitin receptor)
- Rfc2 (replication factor C subunit 2)
- Cdc25a (cell division cycle 25A)
- Akt2 (AKT serine/threonine kinase 2)
- Ubb (ubiquitin B)
- Psma3 (proteasome 20S subunit alpha 3)
- Psma5 (proteasome 20S subunit alpha 5)
- Rpa1 (replication protein A1)
- Psmc6 (proteasome 26S subunit, ATPase 6)
- Rad21 (RAD21 cohesin complex component)
- Mcm5 (minichromosome maintenance complex component 5)
- Rb1 (RB transcriptional corepressor 1)
- Rbx1 (ring-box 1)
- Pold3 (DNA polymerase delta 3, accessory subunit)
- Psmc1 (proteasome 26S subunit, ATPase 1)
- Cdkn1c (cyclin-dependent kinase inhibitor 1C)
- Prim2 (DNA primase subunit 2)
- Mcm7 (minichromosome maintenance complex component 7)
- Prim1 (DNA primase subunit 1)
- Orc3 (origin recognition complex, subunit 3)
- Psmb3 (proteasome 20S subunit beta 3)
- Wapl (WAPL cohesin release factor)
- Wee1 (WEE1 G2 checkpoint kinase)
- Cdk4 (cyclin-dependent kinase 4)
- Ccne2 (cyclin E2)
- Ccna2 (cyclin A2)
- Ubc (ubiquitin C)
- Cdk2 (cyclin dependent kinase 2)
- Ube2d1 (ubiquitin-conjugating enzyme E2D 1)
- Orc1 (origin recognition complex, subunit 1)
- Anapc2 (anaphase promoting complex subunit 2)
- Gins3 (GINS complex subunit 3)
- Cdc6 (cell division cycle 6)
- Anapc7 (anaphase promoting complex subunit 7)
- Anapc4 (anaphase promoting complex subunit 4)
- Psmc3 (proteasome 26S subunit, ATPase 3)
- Cdk7 (cyclin-dependent kinase 7)
- Mcm4 (minichromosome maintenance complex component 4)
- Psmd1 (proteasome 26S subunit, non-ATPase 1)
- Smc3 (structural maintenance of chromosomes 3)
- Orc6 (origin recognition complex, subunit 6)
- Pole2 (DNA polymerase epsilon 2, accessory subunit)
- Psmd12 (proteasome 26S subunit, non-ATPase 12)
- Rps27a (ribosomal protein S27a)
- Orc2 (origin recognition complex, subunit 2)
- Lig1 (DNA ligase 1)
- Psmc4 (proteasome 26S subunit, ATPase 4)
- Orc4 (origin recognition complex, subunit 4)
- Fzr1 (fizzy and cell division cycle 20 related 1)
- Pcna (proliferating cell nuclear antigen)
- Psmc5 (proteasome 26S subunit, ATPase 5)
- Anapc1 (anaphase promoting complex subunit 1)
- Cables1 (Cdk5 and Abl enzyme substrate 1)
- Pole4 (DNA polymerase epsilon 4, accessory subunit)
- Cdc25b (cell division cycle 25B)
- Pole3 (DNA polymerase epsilon 3, accessory subunit)
- Cdca5 (cell division cycle associated 5)
- Pold1 (DNA polymerase delta 1, catalytic subunit)
- Cdkn1b (cyclin-dependent kinase inhibitor 1B)
- Psma6 (proteasome 20S subunit alpha 6)
- Psmb7 (proteasome 20S subunit beta 7)
- Stag2 (STAG2 cohesin complex component)
- Cdkn1a (cyclin-dependent kinase inhibitor 1A)
- Psmd8 (proteasome 26S subunit, non-ATPase 8)
- Akt3 (AKT serine/threonine kinase 3)
- Cul1 (cullin 1)
- Cks1b (CDC28 protein kinase regulatory subunit 1B)
- Gins4 (GINS complex subunit 4)
- Mnat1 (MNAT1 component of CDK activating kinase)
- Rfc4 (replication factor C subunit 4)
- Mcm8 (minichromosome maintenance 8 homologous recombination repair factor)
- Pds5b (PDS5 cohesin associated factor B)
- Psmb1 (proteasome 20S subunit beta 1)
- Skp2 (S-phase kinase associated protein 2)
- Skp1 (S-phase kinase-associated protein 1)
- Esco1 (establishment of sister chromatid cohesion N-acetyltransferase 1)
- Rfc1 (replication factor C subunit 1)
- Psmb6 (proteasome 20S subunit beta 6)
- Stag1 (STAG1 cohesin complex component)
- Psmd2 (proteasome 26S subunit ubiquitin receptor, non-ATPase 2)
- Cdt1 (chromatin licensing and DNA replication factor 1)
- Gins2 (GINS complex subunit 2)
- Mcm2 (minichromosome maintenance complex component 2)
- Smc1a (structural maintenance of chromosomes 1A)
- Psmb5 (proteasome 20S subunit beta 5)
- Rfc3 (replication factor C subunit 3)
- Psmb4 (proteasome 20S subunit beta 4)
- Ubbl1 (ubiquitin B like 1)
- Anapc5 (anaphase-promoting complex subunit 5)
- Akt1 (AKT serine/threonine kinase 1)
- Ptk6 (protein tyrosine kinase 6)
- Psmd6 (proteasome 26S subunit, non-ATPase 6)
- Ube2e1 (ubiquitin-conjugating enzyme E2E 1)
- Anapc15 (anaphase promoting complex subunit 15)
- Psmd7 (proteasome 26S subunit, non-ATPase 7)
- Cdc26 (cell division cycle 26)
